microRNA set: Becker muscular dystrophy
Species: Homo sapiens
Database: miEAA, MNDR precursor

microRNAs (2):
hsa-mir-146b hsa-mir-221
